Organism: Bos taurus
Source: Gene Ontology annotations
Aspect: molecular function
Evidence codes: IBA biological aspect of ancestor; IEA electronic annotation; ISS sequence or structural similarity

Genes annotated directly (1):
- PDGFA: enables, ISS; IBA

Genes annotated directly: enables, IEA (4):
- PDGFRB
- PTPRJ (protein tyrosine phosphatase receptor type J)
- ERN1 (endoplasmic reticulum to nucleus signaling 1)
- PDGFC

GO term: platelet-derived growth factor receptor binding
Binding to a platelet-derived growth factor receptor.
Identifier: GO:0005161
Synonyms: PDGF receptor binding; PDGFR binding
Parent terms: is a growth factor receptor binding
